Phenotype: pore forming toxin hypersensitive
Species: Caenorhabditis elegans
Database: WormBase phenotype annotations
Description: Animals respond to pore forming toxins at a lower concentration or a shorter exposure compared to control animals. Increased susceptibility to pore forming toxins (e.g. Cry5B from Bacillus thuringiensis) is often measured by a decrease in the rate of survival in the presence of pore forming toxins compared to controls.
Identifier: WBPhenotype:0002059
Synonyms: hypersensitive to pore forming toxin
Parent terms: is a drug hypersensitive; is a pore forming toxin response variant

Genes whose perturbation gives this phenotype (130):
- sec-8 (Exocyst complex component 4): (RNAi) WBPaper00038231
- spcs-2 (Signal peptidase complex subunit 2): (RNAi) WBPaper00038231
- ire-1 (Serine/threonine-protein kinase;non-specific serine/threonine protein kinase): (allele) WBPaper00032255; (RNAi) WBPaper00032255
- algn-14 (UDP-N-acetylglucosamine transferase subunit ALG14): (RNAi) WBPaper00038231
- ntl-4 (CCR4-NOT transcription complex subunit 4): (RNAi) WBPaper00038231
- kgb-1 (GLH-binding kinase 1): (allele) WBPaper00038321; (RNAi) WBPaper00038231
- bath-44 (BTB domain-containing protein): (RNAi) WBPaper00038231
- ttm-1 (Zinc transporter ttm-1): (RNAi) WBPaper00024300
- cgp-1 (GTP-binding protein cgp-1;GTP_EFTU_D3 domain-containing protein): (RNAi) WBPaper00038231
- unc-43 (Calcium/calmodulin-dependent protein kinase II association-domain domain-containing protein;Calcium/calmodulin-dependent protein kinase type II): (RNAi) WBPaper00038231
- lgg-2 (Protein lgg;Protein lgg-2): (RNAi) WBPaper00050468
- jun-1 (BZIP domain-containing protein;Transcription factor jun-1): (allele) WBPaper00038321; (RNAi) WBPaper00038231
- syx-17 (t-SNARE coiled-coil homology domain-containing protein): (RNAi) WBPaper00038231
- T19E7.24 (ncRNA): (allele) WBPaper00050468
- hpo-33 (uncharacterized protein): (RNAi) WBPaper00038231
- hpo-26 (CC domain-containing protein): (RNAi) WBPaper00038231
- mca-1 (Plasma membrane calcium-transporting ATPase mca-1): (RNAi) WBPaper00038231
- hpo-40 (Hypersensitive to pore-forming toxin protein 40): (RNAi) WBPaper00038231
- rab-11.1 (Ras-related protein rab-11.1): (RNAi) WBPaper00038144
- shw-3 (BTB domain-containing protein): (RNAi) WBPaper00038231
- hpo-36 (Fibronectin type-III domain-containing protein): (RNAi) WBPaper00038231
- dve-1 (Homeobox protein dve-1): (RNAi) WBPaper00038231
- tir-1 (ADP-ribosyl cyclase/cyclic ADP-ribose hydrolase;NAD(+) hydrolase tir-1;Sterile alpha and TIR motif-containing protein 1): (RNAi) WBPaper00038231
- exoc-8 (Exocyst component Exo84 C-terminal domain-containing protein;PH domain-containing protein): (RNAi) WBPaper00038231
- ttm-5 (Putative sphingolipid delta(4)-desaturase/C4-monooxygenase): (RNAi) WBPaper00038231
- hpo-15 (Amine oxidase domain-containing protein): (RNAi) WBPaper00038231
- pnk-1 (Pantothenate kinase;pantothenate kinase): (RNAi) WBPaper00038231
- epg-4 (Ectopic P granules protein 4): (RNAi) WBPaper00038231
- pigk-1 (Putative GPI-anchor transamidase): (RNAi) WBPaper00038231
- lgg-3 (Ubiquitin-like protein atg-12): (RNAi) WBPaper00050468
- npl-4.2 (Nuclear protein localization protein 4 homolog 2): (RNAi) WBPaper00038231
- nck-1 (NCK (Non-Catalytic region of tyrosine Kinase) adaptor protein family): (RNAi) WBPaper00038231
- prx-2 (RING-type E3 ubiquitin transferase (cysteine targeting)): (RNAi) WBPaper00038231
- hpo-39 (uncharacterized protein): (RNAi) WBPaper00038231
- xbp-1 (X-box-binding protein 1): (allele) WBPaper00032255; (RNAi) WBPaper00032255
- hpo-10 (SAC3/GANP/THP3 conserved domain-containing protein;SAC3_GANP domain-containing protein): (RNAi) WBPaper00038231
- hpo-9 (BTB/POZ domain-containing protein 9): (RNAi) WBPaper00038231
- hpo-11 (Protein kinase domain-containing protein): (RNAi) WBPaper00038231
- hpo-13 (Non-lysosomal glucosylceramidase): (RNAi) WBPaper00038231
- hpo-35 (PB1 domain-containing protein): (RNAi) WBPaper00038231
- hpo-8 (Very-long-chain (3R)-3-hydroxyacyl-CoA dehydratase hpo-8): (RNAi) WBPaper00038231
- prx-19 (Putative peroxisomal biogenesis factor 19): (RNAi) WBPaper00038231
- cap-1 (F-actin-capping protein subunit alpha): (RNAi) WBPaper00038231
- ZK809.8 (Cardiac phospholamban): (RNAi) WBPaper00038231
- algn-13 (UDP-N-acetylglucosamine transferase subunit ALG13): (RNAi) WBPaper00038231
- Y41D4B.15 (CUB_2 domain-containing protein): (RNAi) WBPaper00038231
- cab-1 (Protein cab-1): (RNAi) WBPaper00038231
- phkg-1 (Protein kinase domain-containing protein;phosphorylase kinase): (RNAi) WBPaper00038231
- kin-18 (Serine/threonine-protein kinase SULU): (RNAi) WBPaper00038231
- tat-4 (Phospholipid-transporting ATPase): (RNAi) WBPaper00038231
- cdk-8 (Cyclin-dependent kinase 8): (RNAi) WBPaper00038231
- T10C6.7 (F-box domain-containing protein): (RNAi) WBPaper00038231
- osr-1 (TPR_REGION domain-containing protein): (RNAi) WBPaper00038231
- hpo-25 (DUF281 domain-containing protein): (RNAi) WBPaper00038231
- srg-59 (Serpentine receptor class gamma): (RNAi) WBPaper00038231
- hpo-18 (ATP synthase subunit epsilon, mitochondrial): (RNAi) WBPaper00038231
- lgg-1 (Protein lgg-1): (RNAi) WBPaper00050468
- npl-4.1 (Nuclear protein localization protein 4 homolog 1): (RNAi) WBPaper00038231
- prx-6 (Peroxisomal ATPase PEX1): (RNAi) WBPaper00038231
- mdh-1 (Malate dehydrogenase, cytoplasmic): (RNAi) WBPaper00038231
- hpo-28 (Major sperm protein): (RNAi) WBPaper00038231
- scav-4 (SCAVenger receptor (CD36 family) related): (RNAi) WBPaper00038231
- hpo-12 (Mitochondrial thiamine pyrophosphate carrier): (RNAi) WBPaper00038231
- unc-50 (Protein unc-50): (RNAi) WBPaper00038231
- cytb-5.1 (Cytochrome b5): (RNAi) WBPaper00038231
- mys-1 (Histone acetyltransferase Tip60 homolog): (RNAi) WBPaper00038231
- hpo-30 (Clc-like protein): (RNAi) WBPaper00038231
- hif-1 (Hypoxia-inducible factor 1;PAS domain-containing protein): (allele) WBPaper00035580
- acs-1 (Medium-chain acyl-CoA ligase ACSF2, mitochondrial): (RNAi) WBPaper00038231
- hpo-19 (NADH-cytochrome b5 reductase): (RNAi) WBPaper00038231
- hpo-38 (DUF19 domain-containing protein): (RNAi) WBPaper00038231
- fos-1 (Transcription factor fos-1): (RNAi) WBPaper00038231
- pmk-1 (Mitogen-activated protein kinase pmk-1): (RNAi) WBPaper00024300
- lap-1 (Leucine aminopeptidase 1): (RNAi) WBPaper00038231
- atg-18 (Autophagy-related protein 18): (allele) WBPaper00050468; (RNAi) WBPaper00050468
- pigs-1 (GPI transamidase component PIG-S): (RNAi) WBPaper00038231
- pigw-1 (Phosphatidylinositol-glycan biosynthesis class W protein): (RNAi) WBPaper00038231
- cgt-3 (Ceramide glucosyltransferase 3): (RNAi) WBPaper00038231
- oac-29 (Acyl_transf_3 domain-containing protein): (RNAi) WBPaper00038231
- arx-7 (Actin-related protein 2/3 complex subunit 5): (RNAi) WBPaper00038231
- obr-1 (Oxysterol-binding protein): (RNAi) WBPaper00038231
- mab-31 (Male abnormal protein mab-31): (RNAi) WBPaper00038231
- wip-1 (WH2 domain-containing protein): (RNAi) WBPaper00038231
- srg-45 (Serpentine receptor class gamma): (RNAi) WBPaper00038231
- C16D2.1 (Skp1-related protein): (allele) WBPaper00038321; (RNAi) WBPaper00038231
- nhr-57 (Nuclear hormone receptor family member nhr-57): (RNAi) WBPaper00035580
- ttm-2 (Protein ttm-2): (RNAi) WBPaper00024300
- alg-5 (Protein argonaute-2): (RNAi) WBPaper00038231
- hpo-2 (PAN-3 domain-containing protein): (RNAi) WBPaper00038231
- ifo-1 (Intermediate Filament Organize): (RNAi) WBPaper00038231
- hpo-32 (Remorin_C domain-containing protein): (RNAi) WBPaper00038231
- hpo-6 (CUB_2 domain-containing protein): (RNAi) WBPaper00038231
- srw-100 (G-protein coupled receptors family 1 profile domain-containing protein): (RNAi) WBPaper00038231
- wdr-20 (WD repeat-containing protein 20 homolog;WD_REPEATS_REGION domain-containing protein): (RNAi) WBPaper00038231
- sek-1 (Dual specificity mitogen-activated protein kinase kinase sek-1): (allele) WBPaper00038321; (RNAi) WBPaper00038144
- gck-3 (Germinal center kinase 3): (RNAi) WBPaper00038231
- hpo-27 (Maestro heat-like repeat-containing protein family member 1 homolog): (RNAi) WBPaper00038231
- ccr-4 (poly(A)-specific ribonuclease): (RNAi) WBPaper00038231
- dpm-3 (putative dolichol-phosphate mannosyltransferase subunit 3): (RNAi) WBPaper00038231
- hpo-29 (N-alpha-acetyltransferase 16, NatA auxiliary subunit): (RNAi) WBPaper00038231
- lgc-54 (Ligand-Gated ion Channel): (RNAi) WBPaper00038231
- vps-45 (Vacuolar protein sorting-associated protein 45): (RNAi) WBPaper00038144
- ger-1 (GDP-L-fucose synthase): (RNAi) WBPaper00038231
- gpaa-1 (Chitin synthase;GPI transamidase component GAA1;GlycosylPhosphatidylinositol Anchor Attachment 1 homolog): (RNAi) WBPaper00038231
- herc-1 (HECT domain-containing protein;HECT-type E3 ubiquitin transferase): (RNAi) WBPaper00038231
- sphk-1 (Sphingosine kinase 1): (RNAi) WBPaper00038231
- col-150 (Nematode cuticle collagen N-terminal domain-containing protein): (RNAi) WBPaper00038231
- ins-19 (INSulin related): (RNAi) WBPaper00038231
- C18D11.3 (Fcf2 domain-containing protein): (RNAi) WBPaper00024300
- bec-1 (Beclin homolog): (allele) WBPaper00050468
- acs-20 (long-chain-fatty-acid--CoA ligase): (RNAi) WBPaper00038231
- cogc-1 (Conserved oligomeric Golgi complex subunit 1): (RNAi) WBPaper00038231
- hlh-30 (Helix-loop-helix protein 30): (allele) WBPaper00050468
- vps-20 (Charged multivesicular body protein 6): (RNAi) WBPaper00038231
- hipr-1 (Huntington interacting protein related 1): (RNAi) WBPaper00038231
- srw-71 (G-protein coupled receptors family 1 profile domain-containing protein): (RNAi) WBPaper00038231
- arx-3 (Actin-related protein 2/3 complex subunit): (RNAi) WBPaper00038231
- mek-1 (Dual specificity mitogen-activated protein kinase kinase mek-1): (RNAi) WBPaper00038231
- ins-31 (INSulin related): (RNAi) WBPaper00038231
- srw-43 (G-protein coupled receptors family 1 profile domain-containing protein): (RNAi) WBPaper00038231
- let-60 (Ras protein let-60): (RNAi) WBPaper00038231
- egl-8 (1-phosphatidylinositol 4,5-bisphosphate phosphodiesterase;1-phosphatidylinositol 4,5-bisphosphate phosphodiesterase beta egl-8;Phosphoinositide phospholipase C): (RNAi) WBPaper00038231
- hpo-34 (Protein kinase domain-containing protein;ZM domain-containing protein): (RNAi) WBPaper00038231
- nsy-1 (Mitogen-activated protein kinase kinase kinase nsy-1;mitogen-activated protein kinase kinase kinase): (RNAi) WBPaper00038231
- hpo-7 (TYR_PHOSPHATASE_2 domain-containing protein): (RNAi) WBPaper00038231
- hpo-31 (CCA tRNA nucleotidyltransferase 1, mitochondrial): (RNAi) WBPaper00038231
- nhr-127 (Nuclear hormone receptor family member nhr-127): (RNAi) WBPaper00038231
- kqt-3 (Potassium voltage-gated channel subfamily KQT member 1): (RNAi) WBPaper00038231
- rab-5 (small monomeric GTPase): (RNAi) WBPaper00038144
- arx-5 (putative actin-related protein 2/3 complex subunit 3): (RNAi) WBPaper00038231
